# Progressive myoclonic epilepsy type 5

Organism: Homo sapiens
Source: Orphanet rare diseases and associated genes

A rare, genetic neurological disorder characterized by early-onset progressive ataxia associated with myoclonic seizures, generalized tonic-clonic seizures (which are often sleep-related), and normal to mild intellectual disability. Dysarthria, upward gaze palsy, sensory neuropathy, developmental delay and autistic disorder have also been associated.

Associated genes (2):
- POLG (DNA polymerase gamma, catalytic subunit): candidate gene tested, PMID:26942291
- PRICKLE2 (prickle planar cell polarity protein 2): candidate gene tested, (not yet assessed) PMID:21276947 PMID:26942291

Identifier: ORPHA:402082
Parent terms: is a Progressive myoclonic epilepsy
